Organism: Candida parapsilosis CDC317
Source: Gene Ontology annotations
Aspect: molecular function
Evidence codes: IEA electronic annotation

Genes annotated directly (1):
- BAT21 (branched-chain-amino-acid transaminase): enables, IEA

GO term: L-valine:2-oxoglutarate transaminase activity
Catalysis of the reaction: L-valine + 2-oxoglutarate = 3-methyl-2-oxobutanoate + L-glutamate.
Identifier: GO:0052655
Synonyms: L-valine aminotransferase activity; L-valine-2-oxoglutarate transaminase activity
Parent terms: is a branched-chain-amino-acid:2-oxoglutarate transaminase activity
